Phenotype: larval development retarded
Species: Caenorhabditis elegans
Database: WormBase phenotype annotations
Description: The developmental progression of a larva over time, from its formation to its mature structure is delayed compared to control. The larva is the early, immature form of an animal between hatching and adulthood.
Identifier: WBPhenotype:0000442
Parent terms: is a larval development variant; is a developmental delay

Genes whose perturbation gives this phenotype (9):
- alg-1 (Protein argonaute-1): (allele) WBPaper00041123
- C27A12.11 (ncRNA): (allele) WBPaper00005973
- ceh-2 (Homeobox protein ceh-2): (allele) WBPaper00005973
- clk-1 (NADPH-dependent 3-demethoxyubiquinone 3-hydroxylase, mitochondrial): (allele) WBPaper00046786
- hach-1 (3-hydroxyisobutyryl-CoA hydrolase, mitochondrial): (RNAi) WBPaper00044530
- rpb-11 (putative DNA-directed RNA polymerase II subunit RPB11): (RNAi) WBPaper00044530
- rpc-2 (DNA-directed RNA polymerase subunit beta): (RNAi) WBPaper00044530
- rpc-25 (DNA-directed RNA polymerase III subunit RPC8): (RNAi) WBPaper00044530
- rpoa-12 (DNA-directed RNA polymerase subunit): (RNAi) WBPaper00044530
